# mmu-miR-541-3p

Organism: Mus musculus
Source: DIANA-TarBase v9

Targets supported by HITS-CLIP (1):
Rnft1
